# chlorpyrifos

Organism: Homo sapiens
Source: DSigDB
Evidence: PubChem bioassay activity

Targets (7):
- AHR (aryl hydrocarbon receptor): AhR Potency (uM) 9.68854 uM; Potency 10.8707 uM; AhR Potency (uM) 26.8416 uM; Potency 27.3616 uM
- CYP3A4 (cytochrome P450 family 3 subfamily A member 4): Potency 5.0119 uM
- KCNK3 (potassium two pore domain channel subfamily K member 3)
- NFE2L2 (NFE2 like bZIP transcription factor 2): Potency 27.306 uM; Potency 30.6379 uM; Ratio Potency (uM) 34.3762 uM; Potency 37.578 uM
- PLK1 (polo like kinase 1): Potency 29.9349 uM
- PTGER2 (prostaglandin E receptor 2): Active Concentration 20.0 uM
- VDR (vitamin D receptor): Potency 31.6228 uM
